5'-deoxynucleotidase activity
Mus musculus, Gene Ontology annotations

Catalysis of the reaction: a 2'-deoxyribonucleoside 5'-phosphate + H2O = a 2'-deoxyribonucleoside + phosphate.

Identifier: GO:0002953
Parent terms: is a 5'-nucleotidase activity
Aspect: molecular function
Evidence codes: IBA biological aspect of ancestor; IEA electronic annotation; ISO sequence orthology; ISS sequence or structural similarity

Genes annotated directly (6):
- Nt5m (5',3'-nucleotidase, mitochondrial): enables, IEA
- Hddc2 (HD domain containing 2): enables, IEA; ISS; IBA
- Nt5c (5',3'-nucleotidase, cytosolic): enables, IEA
- Nt5c2 (5'-nucleotidase, cytosolic II): enables, IEA
- Nt5e (5' nucleotidase, ecto): enables, IEA; ISS; ISO
- Nt5c1a (5'-nucleotidase, cytosolic IA): enables, IEA; ISS; ISO
